Structure: epibranchial placode
Species: Mus musculus
Database: Alliance of Genome Resources curated wild-type expression
Identifier: EMAPA:36756
Parent terms: is a neurogenic placode
Child terms with annotated genes: geniculate placode (11); petrosal placode (14); nodose placode (10)
Aspect: anatomical structure

Genes expressed here (10):
- Cyp26c1 (cytochrome P450, family 26, subfamily c, polypeptide 1): (TS15, RNA in situ) PMID:17047027
- Eya1 (EYA transcriptional coactivator and phosphatase 1): (TS15, RNA in situ) PMID:9006082; (TS17, RNA in situ) PMID:9006082
- Eya2 (EYA transcriptional coactivator and phosphatase 2): (TS15, RNA in situ) PMID:9006082
- Fgf15 (fibroblast growth factor 15): (TS15, RNA in situ) PMID:12915315; (TS17, RNA in situ) PMID:12915315
- Hes1 (hes family bHLH transcription factor 1): (TS17, immunohistochemistry) PMID:16508307
- Neurod1 (neurogenic differentiation 1): (TS14, RNA in situ) PMID:9539122; (TS17, RNA in situ) PMID:19389353
- Neurog1 (neurogenin 1): (TS14, RNA in situ) PMID:9539122
- Neurog2 (neurogenin 2): (TS14, RNA in situ) PMID:9539122
- Nhlh1 (nescient helix loop helix 1): (TS14, RNA in situ) PMID:9539122; (TS14, knock-in reporter) PMID:17004922
- Nhlh2 (nescient helix loop helix 2): (TS14, knock-in reporter) PMID:17004922

Further genes annotated to more specific terms (10):
App Cdkn1a Dll1 Isl1 Mki67 Pax8 Phox2a Phox2b Shox2 Sox10
